Organism: Mus musculus
Source: MSigDB 2026.2.Mm, Mammalian Phenotype Ontology

Members (627):
Aak1, Abca2, Abcc5, Abhd12, Abhd15, Abl2, Acbd3, Acsf2, Acsl6, Acy1, Adamtsl4, Adgrv1, Adnp, Adprm, Adra1d, Adra2a, Adra2c, Aebp2, Afap1l2, Agtr2, AI593442, Ajap1, Akr7a5, Aldh2, Anapc1,
Ang, Ankrd11, Ankrd24, Ap4e1, Ap5b1, Ap5s1, Apmap, Apobec1, Apoe, Arhgef9, Arid1b, Arrdc1, Arsj, Arvcf, Asic1, Aspa, Atf7, Atp13a3, Atp1a2, Atp1a3, Atp1b1, Atp2b2, Atp6v0d1, Atp8a2, Atp8b1,
Atxn7l1, Auts2, B3galt2, B4galnt2, B9d1, Bacc1, Bace1, Bahd1, Baiap2l2, Barhl1, Bbs2, Bcl2l15, Becn1, Bex2, Bfsp1, Bicd1, Bicral, Bltp1, Boc, Borcs7, Brix1, Btbd2, C1qc, C1qtnf1, C2cd2l,
Cabp2, Cacfd1, Cacna1b, Cacna2d1, Cacna2d3, Cacng2, Calcoco1, Cant1, Casp2, Casp3, Cast, Cbarp, Ccdc117, Ccnj, Ccnt1, Cct3, Cd22, Cdc123, Cdc37, Cdh2, Cdh23, Cdin1, Cdk13, Cdkn2aip, Cep128,
Cep170b, Cep85l, Cggbp1, Chd7, Chd8, Chrm4, Chrnb3, Chst2, Cib2, Ckmt1, Cldn11, Cldn12, Cldn13, Cldn9, Clic5, Clic6, Clk2, Clpp, Clrn1, Clrn2, Cmah, Cmya5, Cnot6l, Cntnap4, Col11a2,
Colec12, Colgalt2, Comt, Coro1c, Cox7a2l, Cpa6, Cpe, Cplx2, Csmd1, Ctnna2, Ctsa, Cttnbp2nl, Cuedc1, Cyb5d1, Cyfip2, Cyp7a1, Dagla, Dbnl, Dgkk, Dhtkd1, Dhx30, Dhx9, Dis3, Disc1, Dixdc1,
Dlg4, Dnaja4, Dnajb11, Dnajc5, Dnase1l2, Dock4, Drd1, Drd2, Drd3, Dst, Dusp7, Dvl1, Dym, Dynll2, Dyrk1b, E2f3, Ear6, Ednra, Eef1b2, Eftud2, Egfem1, Ehmt1, Elmod1, Endod1, Enpep,
Enpp1, Epb41l1, Epg5, Epm2a, Eps8l2, Esd, Esrra, Esrrg, Exoc3l, F2rl1, Fam43a, Fam81a, Farp1, Fbxo11, Fbxo2, Fbxo30, Fbxo41, Ffar2, Fgf11, Fgf20, Fgf23, Fgf3, Fgf7, Fgf9, Ficd,
Fign, Fkbp1b, Fmr1, Fnip1, Fos, Foxo3, Foxp2, Fshr, Fyn, Fzd4, Gabra1, Gabra3, Gal3st1, Garin1a, Gcgr, Gcnt1, Gde1, Gfi1, Gins4, Gipc3, Glra1, Glrb, Gm12258, Gmeb2, Gng12,
Gng7, Gnptg, Golga5, Gpr15, Gpr156, Gpr52, Gpr61, Gpsm2, Gramd1c, Grhl2, Gria1, Gria3, Gria4, Grik5, Grin1, Grin2a, Grin2b, Grin2d, Grxcr1, Gsk3a, Gsto1, Guk1, H2az1, H3f3b, Hacd3,
Herpud2, Hhatl, Hif1an, Hip1, Hipk3, Hmbs, Hmgn1, Hmgxb4, Htr1b, Id3, Idua, Iffo2, Ifit3, Ift74, Igf2bp3, Iigp1c, Ikzf2, Il10ra, Il1a, Il22, Il6st, Iqgap2, Irf4, Irgc, Irgm2,
Itch, Itk, Jakmip2, Jmjd6, Kalrn, Kcna1, Kcnd3, Kcne1, Kcnh5, Kcnj10, Kif13a, Kif3c, Klhdc7b, Klhl9, Klk5, Kpna4, Krtap8-1, Krtcap2, Lama1, Laptm4b, Lat, Lats2, Letmd1, Lilrb4b, Llgl2,
Lman2, Lmod3, Lmtk3, Loxhd1, Lrfn2, Lrrc4, Lrrc41, Lrrc63, Mag, Mapk15, Marveld2, Mboat1, Mbp, Mecp2, Meis1, Mettl23, Mfng, Mid1, Miga1, Mipep, Mir34a, Mlx, Mob2, Mon1a, Mpdz,
Mpped2, Msi2, Mtmr2, Mtmr3, Mto1, Muc5b, Mybbp1a, Myc, Myh1, Myo1d, Myo3b, Myo6, Myo7a, Myt1l, Naaladl2, Nacc1, Napa, Nav2, Naxe, Ncoa7, Ndufs4, Nedd4l, Neurod2, Nfatc3, Nhs,
Nin, Nlgn2, Nlgn3, Nlk, Nmt2, Nol8, Nolc1, Nos1ap, Notch1, Npas3, Npc1, Nptn, Nr2f1, Nrip3, Nsd3, Nt5c2, Nt5dc1, Ntng2, Ntsr1, Ntsr2, Nufip2, Nxph3, Ofcc1, Oplah, Osbpl6,
Osbpl8, Ostf1, Otoa, Otof, Otog, Otogl, Otud7a, Pacsin2, Palm3, Paqr6, Patj, Pcdh15, Pcm1, Pcyox1l, Pde4c, Peak1, Pex5l, Pgpep1, Phf14, Phf6, Phldb2, Phlpp2, Pip5k1c, Pjvk, Pkia,
Pkig, Pkn2, Pla2g5, Plag1, Plcb1, Plekha5, Plekhf2, Plp1, Plscr1, Plscr5, Pmel, Pomk, Pou2af3, Pou3f4, Pou4f3, Ppargc1a, Ppp2r5c, Ppy, Prep, Prex2, Prkcsh, Prkd2, Prkg1, Prkn, Prkx,
Prodh, Proser2, Prpf40a, Prrt2, Prss54, Psen1, Pspc1, Ptger1, Ptgr2, Ptpra, Ptprg, Pum2, Rab10, Rab11fip3, Rab11fip4, Rab3il1, Rab5a, Rab5b, Rabl2, Rad51ap1, Ralgps1, Rasl11b, Rbm22, Rbm6, Rbpj,
Rcor3, Relch, Rell1, Rfxank, Rgs18, Rilpl1, Rln3, Rnf10, Rnf103, Rnf166, Rnf187, Rnf41, Rnps1, Rora, Rps26, Rps6ka1, Rtn4, Runx2, Ryr2, S1pr2, Sarnp, Scamp2, Scamp5, Scarb2, Scn8a,
Scrn1, Sec14l4, Sec61a2, Secisbp2l, Selenot, Sema3f, Senp7, Septin5, Sgip1, Sgsh, Shank3, Sipa1l1, Slc12a2, Slc12a6, Slc17a7, Slc17a8, Slc29a3, Slc2a3, Slc44a2, Slc4a10, Slc5a5, Slc6a1, Slc6a4, Slc6a5, Slc8a3,
Slc9a4, Slitrk6, Smg6, Snap23, Sorbs2, Sox14, Sox21, Sp4, Spag7, Spg11, Spg21, Spin1, Spink12, Spred1, Sprr1a, Spryd3, Spta1, Src, Srr, Ss18, Ssbp2, Sstr5, Stambp, Stim2, Stk35,
Strbp, Stub1, Stx1a, Sufu, Sun1, Susd6, Syce1, Syncrip, Syngap1, Syngr2, Tap1, Tardbp, Tars3, Tbc1d22b, Tbc1d9b, Tbl1xr1, Tcf4, Tecpr2, Tex2, Tex47, Thra, Timp2, Tiprl, Tlcd3b, Tm2d2,
Tmco6, Tmem116, Tmem145, Tmem181a, Tmem185b, Tmem51, Tmem72, Tmie, Tmod2, Tmtc4, Tmub2, Tnfaip8l1, Tnks2, Tomm40, Tomt, Top3a, Tox, Tprn, Tram1, Trim67, Triobp, Trmt2a, Trp53, Tsc1, Tspan12,
Ttbk1, Ttc17, Tvp23b, Tyrobp, Ube2a, Ube2h, Ube2m, Ube2o, Ubl7, Ubn1, Ubr7, Uchl1, Ucn, Upf3b, Usp31, Usp53, Ust, Vdac1, Vdr, Vgll3, Vopp1, Vps13b, Vwa5a, Wbp1l, Wdr38,
Wdr45, Wdr81, Wdsub1, Xylb, Ylpm1, Ypel3, Ywhaz, Zbtb12, Zbtb24, Zbtb5, Zc3h7b, Zdhhc5, Zdhhc9, Zfp119a, Zfp174, Zfp280d, Zfp326, Zfp422, Zfp462, Zfp524, Zfp629, Zfp69, Zfp91, Zfyve27, Zic2,
Zmym2, Zscan10

Gene list: MP_ABNORMAL_STARTLE_REFLEX
aberrant threshold or reflex response to variable stimuli, often auditory; usually measured by amplitude of whole body flinch
Exact source: MP:0001486
